# non-sequence-specific DNA binding, bending

Organism: Aspergillus nidulans FGSC A4
Source: Gene Ontology annotations
Aspect: molecular function
Evidence codes: IEA electronic annotation

The activity of binding selectively and non-covalently to DNA in a sequence-independent manner and distorting the original structure of DNA, typically a straight helix, into a bend, or increasing the bend if the original structure was intrinsically bent due to its sequence.

Genes annotated directly (1):
- ANIA_02487 (actin-related protein ARP5): enables, IEA

Identifier: GO:0044378
Synonyms: DNA bending involving non-sequence-specific DNA binding
Parent terms: is a DNA binding, bending
